SMAD9-IT1
Homo sapiens, Enrichr library lncHUB lncRNA Co-Expression

Set type: genes whose expression correlates most with the named gene across public RNA-seq samples
Resource: https://amp.pharm.mssm.edu/lnchub/

Genes (100):
- ABI2 (abl interactor 2)
- ADAM22 (ADAM metallopeptidase domain 22)
- AFF1 (ALF transcription elongation factor 1)
- AKAP11 (A-kinase anchoring protein 11)
- ARMCX4 (armadillo repeat containing X-linked 4)
- ATF7 (activating transcription factor 7)
- ATP8A1 (ATPase phospholipid transporting 8A1)
- BLTP1 (bridge-like lipid transfer protein family member 1)
- C21orf140 (chromosome 21 open reading frame 140)
- CALCOCO1 (calcium binding and coiled-coil domain 1)
- CARF (calcium responsive transcription factor)
- CCSER2 (coiled-coil serine rich protein 2)
- CDR1 (cerebellar degeneration related 1)
- CHD2 (chromodomain helicase DNA binding protein 2)
- DOP1A (DOP1 leucine zipper like protein A)
- DYNC1LI2 (dynein cytoplasmic 1 light intermediate chain 2)
- DYNC2I1 (dynein 2 intermediate chain 1)
- ELK4 (ETS transcription factor ELK4)
- EZH1 (enhancer of zeste 1 polycomb repressive complex 2 subunit)
- FAM13C (family with sequence similarity 13 member C)
- GOLM2 (golgi membrane protein 2)
- HECTD4 (HECT domain E3 ubiquitin protein ligase 4)
- HIPK2 (homeodomain interacting protein kinase 2)
- ICA1L (islet cell autoantigen 1 like)
- ID4 (inhibitor of DNA binding 4)
- IGIP (IgA inducing protein)
- KIDINS220 (kinase D interacting substrate 220)
- KLHDC1 (kelch domain containing 1)
- KMT2E (lysine methyltransferase 2E (inactive))
- KPNA5 (karyopherin subunit alpha 5)
- LIFR (LIF receptor subunit alpha)
- LOC102723451 (family with sequence similarity 243 member B)
- LRP2BP (LRP2 binding protein)
- MAML2 (mastermind like transcriptional coactivator 2)
- MBD5 (methyl-CpG binding domain protein 5)
- MPDZ (multiple PDZ domain crumbs cell polarity complex component)
- MT-ND5 (mitochondrially encoded NADH dehydrogenase 5)
- MYO9A (myosin IXA)
- NFIA (nuclear factor I A)
- OPHN1 (oligophrenin 1)
- OR51B6 (olfactory receptor family 51 subfamily B member 6)
- OR51C1 (olfactory receptor family 51 subfamily C member 1)
- OR51I2 (olfactory receptor family 51 subfamily I member 2)
- OR51M1 (olfactory receptor family 51 subfamily M member 1)
- OR52B6 (olfactory receptor family 52 subfamily B member 6)
- OR52D1 (olfactory receptor family 52 subfamily D member 1)
- OR52H1 (olfactory receptor family 52 subfamily H member 1)
- OR5P3 (olfactory receptor family 5 subfamily P member 3)
- PBOV1 (prostate and breast cancer overexpressed 1)
- PEAK1 (pseudopodium enriched atypical kinase 1)
- PLEKHH1 (pleckstrin homology, MyTH4 and FERM domain containing H1)
- PLEKHM3 (pleckstrin homology domain containing M3)
- POTEH (POTE ankyrin domain family member H)
- POTEM (POTE ankyrin domain family member M)
- POU6F1 (POU class 6 homeobox 1)
- PRDM5 (PR/SET domain 5)
- PURA (purine rich element binding protein A)
- PYGO1 (pygopus family PHD finger 1)
- RABGAP1 (RAB GTPase activating protein 1)
- RAPGEF2 (Rap guanine nucleotide exchange factor 2)
- RCBTB1 (RCC1 and BTB domain containing protein 1)
- RIC3 (RIC3 acetylcholine receptor chaperone)
- RNF180 (ring finger protein 180)
- RUFY2 (RUN and FYVE domain containing 2)
- SBF2 (SET binding factor 2)
- SCAPER (S-phase cyclin A associated protein in the ER)
- SETBP1 (SET binding protein 1)
- SLC25A27 (solute carrier family 25 member 27)
- SMAD9 (SMAD family member 9)
- SPAG9 (sperm associated antigen 9)
- SYNE1 (spectrin repeat containing nuclear envelope protein 1)
- TJP1 (tight junction protein 1)
- TMEM178B (transmembrane protein 178B)
- TOB2 (transducer of ERBB2, 2)
- TRPC1 (transient receptor potential cation channel subfamily C member 1)
- TSC1 (TSC complex subunit 1)
- USP54 (ubiquitin specific peptidase 54)
- UTRN (utrophin)
- VPS13D (vacuolar protein sorting 13 homolog D)
- WDFY3 (WD repeat and FYVE domain containing 3)
- YLPM1 (YLP motif containing 1)
- ZBED3 (zinc finger BED-type containing 3)
- ZBTB16 (zinc finger and BTB domain containing 16)
- ZBTB20 (zinc finger and BTB domain containing 20)
- ZBTB4 (zinc finger and BTB domain containing 4)
- ZC3H12B (zinc finger CCCH-type containing 12B)
- ZC3H6 (zinc finger CCCH-type containing 6)
- ZDHHC17 (zDHHC palmitoyltransferase 17)
- ZEB1 (zinc finger E-box binding homeobox 1)
- ZFP2 (ZFP2 zinc finger protein)
- ZFP3 (ZFP3 zinc finger protein)
- ZMAT1 (zinc finger matrin-type 1)
- ZMYND11 (zinc finger MYND-type containing 11)
- ZNF248 (zinc finger protein 248)
- ZNF462 (zinc finger protein 462)
- ZNF471 (zinc finger protein 471)
- ZNF483 (zinc finger protein 483)
- ZNF510 (zinc finger protein 510)
- ZNF827 (zinc finger protein 827)
- ZSCAN23 (zinc finger and SCAN domain containing 23)
